# chemokine activity

Organism: Homo sapiens
Source: miEAA, miRPathDB GO Molecular function mature

microRNAs (2):
- hsa-miR-146a-5p
- hsa-miR-7152-3p
